# Medulloblastoma

Organism: Homo sapiens
Source: Enrichr library Rare Diseases GeneRIF ARCHS4 Predictions
Set type: genes associated with a disease
Resource: https://www.ncbi.nlm.nih.gov/gene/about-generif

Genes (200):
LMNB1, KIF20A, HNRNPA3, NUMA1, CDC42BPB, KDM5C, PRC1, UBP1, PRKCSH, KHSRP, PTPN11, VCP, RAD23B, INTS1, FLNA, HDLBP, TMPO, TRAF7, DAG1, XPO1, ASPM, FAM168B, CANX, GATAD2A, LARP1,
CARM1, SELENON, CHD4, ICMT, SEPTIN9, GTF2I, HNRNPL, TNPO1, NCOR2, ANLN, SCRIB, PTBP1, E2F1, CPSF7, TPM4, LMNB2, MKI67, RBM12, SLC7A1, CNOT3, DYNC1H1, TRIM28, CAD, HCFC1, AP2B1,
DHX9, ZC3H7B, SFPQ, ERF, POLR2A, UBTF, INCENP, SSRP1, ARHGAP11A, PRKDC, PRPF8, RAB35, INPPL1, SREBF2, ZBTB12, SRCAP, NOP9, NACC1, PRRC2A, SZRD1, SLC4A2, SPAG5, PKM, PIP5K1A, TOP2A,
TAF15, DDB1, MAZ, ACTN4, H2AX, PLCG1, TEAD2, NUP153, GCN1, HNRNPU, UBR4, GNB1, SMARCD1, CHERP, PRPF19, NUP205, GANAB, KIF11, HNRNPA0, AKT1, IQGAP3, NSD2, FUS, PRRC2B, POLE,
ILF3, ATXN2L, UPF1, U2AF2, FOXM1, IPO5, EIF3B, IPO7, CKAP5, TRRAP, SPINDOC, POM121, RCC2, NDST1, NONO, TICRR, HUWE1, CAPRIN1, KDM3B, SMC4, SMG5, EP400, GPR107, SNRNP200, TEAD1,
HDGF, SP1, RACGAP1, FUBP3, TRIO, VARS1, FBXL19, HIRA, TCF20, UBA1, NCAPD2, SENP3, KIF4A, FSCN1, EEF2, TTYH3, TPX2, SUPT6H, SEC16A, XPOT, TAOK2, BAG6, CALR, CNOT12, SKI,
CTNNA1, NCAPG2, PTK7, DVL3, SEC61A1, LAMC1, PBX2, SMARCC1, CNOT1, PRR12, PHRF1, MAML1, KIFC1, YBX1, CLTC, ZDHHC5, DCAF15, SRRM2, MYH9, STRN4, HNRNPUL1, GTF3C1, MPRIP, ANKRD52, CCAR2,
USP5, MTA1, RBM15B, AP3D1, ABL1, ACIN1, EIF3A, ATXN7L3, TOPBP1, BLTP2, NSD1, CLIC4, KIRREL1, TCF3, ARHGAP35, TRIP12, SCAF1, SMPD4, NOTCH2, LRRC59, MLEC, DIDO1, EIF4G1, SERPINH1, KPNB1
